# Malpighian tubule primordium

Organism: Drosophila melanogaster
Source: Alliance of Genome Resources curated wild-type expression

A(n) primordium that develops into some Malpighian tubule tip cell primordium and some Malpighian tubule main body primordium. It develops from some inclusive hindgut primordium.

Genes expressed here (201):
- Ahcy (Adenosylhomocysteinase): (embryonic stage 11, RNA in situ); (embryonic stage 12, RNA in situ)
- amd: (embryonic stage 13, RNA in situ) PMID:7729591; (embryonic stage 16, RNA in situ) PMID:7729591; 3 more
- Ance: (embryonic stage 11, RNA in situ); (embryonic stage 12, RNA in situ)
- Aos1: (embryonic stage 11, RNA in situ); (embryonic stage 12, RNA in situ)
- AOX1: (embryonic stage 11, RNA in situ); (embryonic stage 12, RNA in situ)
- Aplip1: (embryonic stage 11, RNA in situ); (embryonic stage 12, RNA in situ)
- ath: (embryonic stage 12, RNA in situ); (embryonic stage 11, RNA in situ)
- ATPsynD: (embryonic stage 11, RNA in situ); (embryonic stage 12, RNA in situ)
- ATPsynF: (embryonic stage 12, RNA in situ); (embryonic stage 11, RNA in situ)
- ATPsynG: (embryonic stage 11, RNA in situ); (embryonic stage 12, RNA in situ)
- ATPsynO: (embryonic stage 11, RNA in situ); (embryonic stage 12, RNA in situ)
- awd: (embryonic stage 11, RNA in situ); (embryonic stage 12, RNA in situ)
- babos: (embryonic stage 11, RNA in situ); (embryonic stage 12, RNA in situ)
- bin3: (embryonic stage 12, RNA in situ); (embryonic stage 11, RNA in situ)
- blot: (embryonic stage 11, in situ reporter) PMID:10433833
- boi: (embryonic stage 12, RNA in situ); (embryonic stage 11, RNA in situ)
- bou: (embryonic stage 11, RNA in situ); (embryonic stage 12, RNA in situ)
- bw (brown): (embryonic stage 12, RNA in situ); (embryonic stage 11, RNA in situ)
- CCT8: (embryonic stage 11, RNA in situ); (embryonic stage 12, RNA in situ)
- Cdc42: (embryonic stage 12, RNA in situ); (embryonic stage 11, RNA in situ)
- Cdk2: (embryonic stage 12, RNA in situ); (embryonic stage 11, RNA in situ)
- CG10638: (embryonic stage 11, RNA in situ); (embryonic stage 12, RNA in situ)
- CG10903: (embryonic stage 12, RNA in situ); (embryonic stage 11, RNA in situ)
- CG11089: (embryonic stage 12, RNA in situ); (embryonic stage 11, RNA in situ)
- CG11241: (embryonic stage 12, RNA in situ); (embryonic stage 11, RNA in situ)
- CG11267: (embryonic stage 12, RNA in situ); (embryonic stage 11, RNA in situ)
- CG11583: (embryonic stage 11, RNA in situ); (embryonic stage 12, RNA in situ)
- CG11771: (embryonic stage 12, RNA in situ); (embryonic stage 11, RNA in situ)
- CG1233: (embryonic stage 12, RNA in situ); (embryonic stage 11, RNA in situ)
- CG1236: (embryonic stage 12, RNA in situ); (embryonic stage 11, RNA in situ)
- CG1273: (embryonic stage 11, RNA in situ); (embryonic stage 12, RNA in situ)
- CG12909: (embryonic stage 11, RNA in situ); (embryonic stage 12, RNA in situ)
- CG13252: (embryonic stage 12, RNA in situ); (embryonic stage 11, RNA in situ)
- CG1440: (embryonic stage 12, RNA in situ); (embryonic stage 11, RNA in situ)
- CG1463: (embryonic stage 11, RNA in situ); (embryonic stage 12, RNA in situ)
- CG14968: (embryonic stage 12, RNA in situ); (embryonic stage 11, RNA in situ)
- CG15628: (embryonic stage 9, RNA in situ); (embryonic stage 10, RNA in situ); 2 more
- CG1598 (uncharacterized protein): (embryonic stage 11, RNA in situ); (embryonic stage 12, RNA in situ)
- CG17593: (embryonic stage 12, RNA in situ); (embryonic stage 11, RNA in situ)
- CG1773: (embryonic stage 11, RNA in situ); (embryonic stage 12, RNA in situ)
- CG31272: (embryonic stage 12, RNA in situ); (embryonic stage 11, RNA in situ)
- CG31381: (embryonic stage 11, RNA in situ); (embryonic stage 12, RNA in situ)
- CG31808 (uncharacterized protein): (embryonic stage 11, RNA in situ); (embryonic stage 12, RNA in situ)
- CG32026: (embryonic stage 12, RNA in situ); (embryonic stage 11, RNA in situ)
- CG3224 (uncharacterized protein): (embryonic stage 11, RNA in situ); (embryonic stage 12, RNA in situ)
- CG32500: (embryonic stage 12, RNA in situ); (embryonic stage 11, RNA in situ)
- CG32857: (embryonic stage 11, RNA in situ); (embryonic stage 12, RNA in situ)
- CG33502: (embryonic stage 12, RNA in situ); (embryonic stage 11, RNA in situ)
- CG33672: (embryonic stage 11, RNA in situ); (embryonic stage 12, RNA in situ)
- CG3434: (embryonic stage 11, RNA in situ); (embryonic stage 12, RNA in situ)
- CG3699: (embryonic stage 12, RNA in situ); (embryonic stage 11, RNA in situ)
- CG4455: (embryonic stage 12, RNA in situ); (embryonic stage 11, RNA in situ)
- CG4951: (embryonic stage 11, RNA in situ); (embryonic stage 12, RNA in situ)
- CG4972: (embryonic stage 12, RNA in situ); (embryonic stage 11, RNA in situ)
- CG5819 (uncharacterized protein): (embryonic stage 12, RNA in situ); (embryonic stage 11, RNA in situ)
- CG6028: (embryonic stage 12, RNA in situ); (embryonic stage 11, RNA in situ)
- CG6345: (embryonic stage 11, RNA in situ); (embryonic stage 12, RNA in situ)
- CG7702: (embryonic stage 11, RNA in situ); (embryonic stage 12, RNA in situ)
- CG7860: (embryonic stage 12, RNA in situ); (embryonic stage 11, RNA in situ)
- CG8001: (embryonic stage 12, RNA in situ); (embryonic stage 11, RNA in situ)
- CG8010: (embryonic stage 12, RNA in situ); (embryonic stage 11, RNA in situ)
- CG8064: (embryonic stage 12, RNA in situ); (embryonic stage 11, RNA in situ)
- CG8468: (embryonic stage 12, RNA in situ); (embryonic stage 11, RNA in situ)
- CG8531: (embryonic stage 12, RNA in situ); (embryonic stage 11, RNA in situ)
- CG8646: (embryonic stage 11, RNA in situ); (embryonic stage 12, RNA in situ)
- CG8839: (embryonic stage 12, RNA in situ); (embryonic stage 11, RNA in situ)
- CG9444: (embryonic stage 11, RNA in situ); (embryonic stage 12, RNA in situ)
- Chd64: (embryonic stage 12, RNA in situ); (embryonic stage 11, RNA in situ)
- clu: (embryonic stage 12, RNA in situ); (embryonic stage 11, RNA in situ)
- cn: (embryonic stage 11, RNA in situ); (embryonic stage 12, RNA in situ)
- Cortactin: (embryonic stage 11, RNA in situ); (embryonic stage 12, RNA in situ)
- ct: (embryonic stage 10, RNA in situ); (embryonic stage 10, RNA in situ) PMID:17190812; 6 more
- CtIP: (embryonic stage 11, RNA in situ); (embryonic stage 12, RNA in situ)
- Ctps (CTP synthase): (embryonic stage 12, RNA in situ); (embryonic stage 11, RNA in situ)
- cwo (clockwork orange): (embryonic stage 11, RNA in situ); (embryonic stage 12, RNA in situ)
- Cyt-c1: (embryonic stage 11, RNA in situ); (embryonic stage 12, RNA in situ)
- Dgk: (embryonic stage 12, RNA in situ); (embryonic stage 11, RNA in situ)
- Diap1 (Death-associated inhibitor of apoptosis 1): (embryonic stage 11, RNA in situ); (embryonic stage 12, RNA in situ)
- dnk: (embryonic stage 12, RNA in situ); (embryonic stage 11, RNA in situ)
- Doc3: (embryonic stage 11, RNA in situ); (embryonic stage 12, RNA in situ)
- Dph5: (embryonic stage 12, RNA in situ); (embryonic stage 11, RNA in situ)
- drm: (embryonic stage 11, RNA in situ); (embryonic stage 12, RNA in situ); 2 more
- E2f2: (embryonic stage 11, RNA in situ); (embryonic stage 12, RNA in situ)
- Egfrap: (embryonic stage 11, RNA in situ); (embryonic stage 12, RNA in situ)
- eIF2γ: (embryonic stage 12, RNA in situ); (embryonic stage 11, RNA in situ)
- eIF3j: (embryonic stage 12, RNA in situ); (embryonic stage 11, RNA in situ)
- emc: (embryonic stage 10, RNA in situ) PMID:7956831
- Fas2: (embryonic stage 15, in situ reporter) PMID:2509189
- Fkbp39: (embryonic stage 12, RNA in situ); (embryonic stage 11, RNA in situ)
- fkh: (embryonic stage 11, RNA in situ); (embryonic stage 12, RNA in situ); 2 more
- fok: (embryonic stage 11, RNA in situ); (embryonic stage 12, RNA in situ)
- Fum1: (embryonic stage 12, RNA in situ); (embryonic stage 11, RNA in situ)
- fz3: (embryonic stage 11, RNA in situ) PMID:10498678; (embryonic stage 11, in situ reporter) PMID:10498678; 2 more
- Gasp: (embryonic stage 10, RNA in situ); (embryonic stage 9, RNA in situ)
- GATAe: (embryonic stage 10, RNA in situ); (embryonic stage 9, RNA in situ); 2 more
- Grip: (embryonic stage 11, RNA in situ); (embryonic stage 12, RNA in situ)
- HDAC1: (embryonic stage 11, RNA in situ); (embryonic stage 12, RNA in situ)
- Hibch: (embryonic stage 11, RNA in situ); (embryonic stage 12, RNA in situ)
- hoka: (embryonic stage 11, RNA in situ); (embryonic stage 12, RNA in situ)
- Hsp26: (embryonic stage 12, RNA in situ); (embryonic stage 11, RNA in situ)
- Ibf2: (embryonic stage 11, RNA in situ); (embryonic stage 12, RNA in situ)
- Idh3a: (embryonic stage 12, RNA in situ); (embryonic stage 11, RNA in situ)
- ifc: (embryonic stage 12, RNA in situ); (embryonic stage 11, RNA in situ)
- Kdsr (3-ketodihydrosphingosine reductase): (embryonic stage 11, RNA in situ); (embryonic stage 12, RNA in situ)
- koi: (embryonic stage 12, RNA in situ); (embryonic stage 11, RNA in situ)
- Kr: (embryonic stage 10, immunohistochemistry) PMID:2114978; (embryonic stage 9, immunohistochemistry) PMID:2114978; 8 more
- l(2)k01209: (embryonic stage 12, RNA in situ); (embryonic stage 11, RNA in situ)
- LamC: (embryonic stage 12, RNA in situ); (embryonic stage 11, RNA in situ)
- Lime: (embryonic stage 11, RNA in situ); (embryonic stage 12, RNA in situ)
- lncRNA:CR33987 (long non-coding RNA:CR33987): (embryonic stage 12, RNA in situ); (embryonic stage 11, RNA in situ)
- Lon: (embryonic stage 12, RNA in situ); (embryonic stage 11, RNA in situ)
- LysRS: (embryonic stage 12, RNA in situ); (embryonic stage 11, RNA in situ)
- Max: (embryonic stage 11, RNA in situ); (embryonic stage 12, RNA in situ)
- mdu: (embryonic stage 11, RNA in situ); (embryonic stage 12, RNA in situ)
- MESR3: (embryonic stage 12, RNA in situ); (embryonic stage 11, RNA in situ)
- mgl: (embryonic stage 11, RNA in situ); (embryonic stage 12, RNA in situ)
- Mic26-27 (MICOS subunit 26/27): (embryonic stage 11, RNA in situ); (embryonic stage 12, RNA in situ)
- MICAL-like: (embryonic stage 12, RNA in situ); (embryonic stage 11, RNA in situ)
- Moe: (embryonic stage 12, RNA in situ); (embryonic stage 11, RNA in situ)
- mRpL12: (embryonic stage 11, RNA in situ); (embryonic stage 12, RNA in situ)
- mRpL19: (embryonic stage 12, RNA in situ); (embryonic stage 11, RNA in situ)
- mRpL2: (embryonic stage 12, RNA in situ); (embryonic stage 11, RNA in situ)
- mRpL39: (embryonic stage 11, RNA in situ); (embryonic stage 12, RNA in situ)
- mRpL9: (embryonic stage 12, RNA in situ); (embryonic stage 11, RNA in situ)
- mRpS30: (embryonic stage 11, RNA in situ); (embryonic stage 12, RNA in situ)
- Mvk: (embryonic stage 11, RNA in situ); (embryonic stage 12, RNA in situ)
- NaPi-T: (embryonic stage 11, RNA in situ); (embryonic stage 12, RNA in situ)
- ND-18: (embryonic stage 12, RNA in situ); (embryonic stage 11, RNA in situ)
- neo: (embryonic stage 11, RNA in situ); (embryonic stage 12, RNA in situ)
- NHP2: (embryonic stage 12, RNA in situ); (embryonic stage 11, RNA in situ)
- Nle: (embryonic stage 11, RNA in situ); (embryonic stage 12, RNA in situ)
- Noa36: (embryonic stage 11, RNA in situ); (embryonic stage 12, RNA in situ)
- Noc1: (embryonic stage 12, RNA in situ); (embryonic stage 11, RNA in situ)
- Noc3: (embryonic stage 12, RNA in situ); (embryonic stage 11, RNA in situ)
- Nup107 (Nucleoporin 107kD): (embryonic stage 12, RNA in situ); (embryonic stage 11, RNA in situ)
- Nup54: (embryonic stage 11, RNA in situ); (embryonic stage 12, RNA in situ)
- Oda: (embryonic stage 16, northern) PMID:8878684; (embryonic stage 14, northern) PMID:8878684; 6 more
- odd: (embryonic stage 12, RNA in situ); (embryonic stage 11, RNA in situ)
- Orc2: (embryonic stage 12, RNA in situ); (embryonic stage 11, RNA in situ)
- Oseg4: (embryonic stage 12, RNA in situ); (embryonic stage 11, RNA in situ)
- Pcl: (embryonic stage 12, RNA in situ); (embryonic stage 11, RNA in situ)
- PCNA: (embryonic stage 12, RNA in situ); (embryonic stage 11, RNA in situ)
- Pde11: (embryonic stage 12, RNA in situ); (embryonic stage 11, RNA in situ)
- pdgy: (embryonic stage 12, RNA in situ); (embryonic stage 11, RNA in situ)
- Pdhb (Pyruvate dehydrogenase E1 beta subunit): (embryonic stage 11, RNA in situ); (embryonic stage 12, RNA in situ)
- Pepck1: (embryonic stage 12, RNA in situ); (embryonic stage 11, RNA in situ)
- Pka-R1 (Protein kinase, cAMP-dependent, regulatory subunit type 1): (embryonic stage 12, RNA in situ); (embryonic stage 11, RNA in situ)
- pont (pontin): (embryonic stage 11, RNA in situ); (embryonic stage 12, RNA in situ)
- ps: (embryonic stage 12, RNA in situ); (embryonic stage 11, RNA in situ)
- Ptp61F: (embryonic stage 11, RNA in situ); (embryonic stage 12, RNA in situ)
- Ptx1: (embryonic stage 12, RNA in situ); (embryonic stage 11, RNA in situ)
- Pvf2: (embryonic stage 11, RNA in situ); (embryonic stage 12, RNA in situ)
- Pvf3: (embryonic stage 12, RNA in situ); (embryonic stage 11, RNA in situ)
- r-l (rudimentary-like): (embryonic stage 12, RNA in situ); (embryonic stage 11, RNA in situ)
- Rab32: (embryonic stage 11, RNA in situ); (embryonic stage 12, RNA in situ)
- Ran: (embryonic stage 12, RNA in situ); (embryonic stage 11, RNA in situ)
- Rbf: (embryonic stage 11, RNA in situ); (embryonic stage 12, RNA in situ)
- Rbp1: (embryonic stage 12, RNA in situ); (embryonic stage 11, RNA in situ)
- red: (embryonic stage 11, RNA in situ); (embryonic stage 12, RNA in situ)
- REG: (embryonic stage 12, RNA in situ); (embryonic stage 11, RNA in situ)
- Ret: (embryonic stage 12, RNA in situ) PMID:11158593
- RFeSP: (embryonic stage 11, RNA in situ); (embryonic stage 12, RNA in situ)
- Rif1: (embryonic stage 12, RNA in situ); (embryonic stage 11, RNA in situ)
- Rme-8: (embryonic stage 12, RNA in situ); (embryonic stage 11, RNA in situ)
- RnrL: (embryonic stage 12, RNA in situ); (embryonic stage 11, RNA in situ)
- RnrS: (embryonic stage 11, RNA in situ); (embryonic stage 12, RNA in situ)
- rols: (embryonic stage 11, RNA in situ) PMID:16169193
- RPA1: (embryonic stage 12, RNA in situ); (embryonic stage 11, RNA in situ)
- RpS15Ab: (embryonic stage 11, RNA in situ); (embryonic stage 12, RNA in situ)
- Rrp5: (embryonic stage 11, RNA in situ); (embryonic stage 12, RNA in situ)
- Rs1: (embryonic stage 12, RNA in situ); (embryonic stage 11, RNA in situ)
- Sam-S: (embryonic stage 12, RNA in situ); (embryonic stage 11, RNA in situ)
- SCOT: (embryonic stage 12, RNA in situ); (embryonic stage 11, RNA in situ)
- Scp2: (embryonic stage 11, RNA in situ); (embryonic stage 12, RNA in situ)
- ScsbetaG: (embryonic stage 11, RNA in situ); (embryonic stage 12, RNA in situ)
- SdhC: (embryonic stage 12, RNA in situ); (embryonic stage 11, RNA in situ)
- Septin2: (embryonic stage 12, RNA in situ); (embryonic stage 11, RNA in situ)
- Sf3b6: (embryonic stage 11, RNA in situ); (embryonic stage 12, RNA in situ)
- Shrm: (embryonic stage 11, RNA in situ); (embryonic stage 12, RNA in situ)
- Sox100B: (embryonic stage 12, RNA in situ); (embryonic stage 11, RNA in situ)
- SppL: (embryonic stage 12, RNA in situ); (embryonic stage 11, RNA in situ)
- Spt: (embryonic stage 12, RNA in situ); (embryonic stage 11, RNA in situ)
- SREBP: (embryonic stage 12, RNA in situ); (embryonic stage 11, RNA in situ)
- Srp68: (embryonic stage 11, RNA in situ); (embryonic stage 12, RNA in situ)
- st: (embryonic stage 11, RNA in situ); (embryonic stage 12, RNA in situ)
- Sugb (Sugar baby): (embryonic stage 12, RNA in situ); (embryonic stage 11, RNA in situ)
- Syb: (embryonic stage 13, RNA in situ) PMID:8406010
- TER94: (embryonic stage 12, RNA in situ); (embryonic stage 11, RNA in situ)
- Tif-IA: (embryonic stage 12, RNA in situ); (embryonic stage 11, RNA in situ)
- tipE: (embryonic stage 11, RNA in situ); (embryonic stage 12, RNA in situ)
- Tm1: (embryonic stage 11, RNA in situ); (embryonic stage 12, RNA in situ)
- Tom20: (embryonic stage 12, RNA in situ); (embryonic stage 11, RNA in situ)
- TppII: (embryonic stage 12, RNA in situ); (embryonic stage 11, RNA in situ)
- Traf-like: (embryonic stage 12, RNA in situ); (embryonic stage 11, RNA in situ)
- Ts: (embryonic stage 12, RNA in situ); (embryonic stage 11, RNA in situ)
- Ttd14: (embryonic stage 10, RNA in situ); (embryonic stage 11, RNA in situ); 2 more
- Uba1: (embryonic stage 12, RNA in situ); (embryonic stage 11, RNA in situ)
- Unc-115a: (embryonic stage 11, RNA in situ); (embryonic stage 12, RNA in situ)
- UQCR-6.4: (embryonic stage 11, RNA in situ); (embryonic stage 12, RNA in situ)
- wg: (embryonic stage 11, immunohistochemistry) PMID:10625542; (embryonic stage 12, immunohistochemistry) PMID:10625542; 2 more
- ZnT35C (Zinc transporter 35C): (embryonic stage 12, RNA in situ); (embryonic stage 11, RNA in situ)

Identifier: FBbt:00000442
Parent terms: is a developing embryonic structure; is a primordium; is a posterior ectoderm derivative; part of early extended germ band embryo
